Organism: Bacillus subtilis 168
Source: iModulonDB, dataset modulome
Method: independent component analysis of an RNA expression compendium
Expression variance explained: 0.61%

Member genes:
- sipW (BSU_24630): signal peptidase I [Intracellular trafficking and secretion]
- tapA (BSU_24640): [[protein|BF97457E986656E4A9FE7A858F5BDF1759850D5C]] anchoring/assembly protein [Function unknown]
- epsO (BSU_34220): unknown
- epsN (BSU_34230): UDP-2,6-dideoxy 2-acetamido 4-keto glucose aminotransferase
- epsM (BSU_34240): UDP-2,4,6-trideoxy-2-acetamido-4-amino glucose acetyltransferase [Carbohydrate transport and metabolism]
- epsL (BSU_34250): unknown [Cell wall/membrane/envelope biogenesis]
- epsK (BSU_34265): poly-N-acetylglucosamine exporter [Function unknown]
- epsJ (BSU_34280): UDP-N-acetyl-glucosamine transferase [Function unknown]
- epsI (BSU_34290): glycosyltransferase [Carbohydrate transport and metabolism]
- epsH (BSU_34300): undecaprenyl (UnDP) priming UDP-N-acetyl-glucosamine transferase [Function unknown]
- epsG (BSU_34310): unknown [Function unknown]
- epsF (BSU_34320): unknown [Cell wall/membrane/envelope biogenesis]
- epsE (BSU_34330): glycosyltransferase, inhibitor of motility [Cell wall/membrane/envelope biogenesis]
- epsD (BSU_34340): unknown [Cell wall/membrane/envelope biogenesis]
- epsC (BSU_34350): UDP-N-acetylglucosamine 4,6-dehydratase [Carbohydrate transport and metabolism]
- epsB (BSU_34360): protein tyrosine kinase [Cell cycle control and cell division]
- epsA (BSU_34370): unknown [Cell wall/membrane/envelope biogenesis]
- slrR (BSU_34380): transcriptional regulator ([SW|Xre family]), [[protein|C17C296F3EB2E106C380E3B5D784F3FA63F4C9B7]] antagonist [Transcription]

iModulon: EAR riboswitch iModulon
Regulator: EAR riboswitch
Category: Lifestyles
Overlap with the known regulon: precision 83%, recall 100%
